ATP6AP1 (Homo sapiens): relations recorded in MSigDB transcription factor motif sets

ATP6AP1 has its expression controlled by ATF3; PDX1; SP1; SREBF1; TP53.